GO term: histone H1N76/N77 asparagine deamidase activity
Species: Gallus gallus
Database: Gene Ontology annotations
Description: Catalysis of the reaction: histone H1 L-asparagine [positions 76 and 77] + H2O = histone H1 L-aspartate [positions 76 and 77] + NH4+.
Identifier: GO:0160264
Parent terms: is a histone H1 asparagine deamidase activity
Aspect: molecular function
Evidence codes: IEA electronic annotation

Genes annotated directly (1):
- CTPS1 (CTP synthase 1): enables, IEA
